Organism: Homo sapiens
Source: ChEA3 tissue library, urinary
Content: genes co-expressed with the factor in samples of this tissue

Co-expressed genes (300):
ATP5F1AP1 EXOC5P1 FDPSP1 MT1P3 THAP12P2 RP11-42D20.1 CYCSP1 ZFAND6P1 RPS4XP19 UROC1 THAP12P6 RP11-804M7.2 ATP4A COX11P1 PHB1P10 TGIF1P1 RP11-344H11.5 EIF4A2P4 RP11-249C24.12 CCNQP3 RAB1C CYCSP27 RP11-253I19.4 BMI1P1 FABP3P2
RP5-854E16.2 RP1-91J24.1 MTCYBP31 AC013470.6 ATP5MC2P1 SETP2 UBBP3 MTCO1P8 RP11-572M11.2 RP3-417G15.1 RPS15AP9 SNRPGP8 IL27 IGKV2OR2-7 IGKV2OR2-7D PTP4A1P2 HSPA8P14 RP11-641C17.1 NDUFB9P2 TUBBP8 RP11-478H16.1 HMGA1P6 RP11-147K6.2 RPL23AP37 TUBB4BP2
MTATP6P14 RP11-154D3.1 VDAC1P5 RP11-538P18.1 RP11-344L21.1 FARSBP1 RPL21P41 RPS3AP22 RP11-352B15.5 ALDOAP2 RPS4XP10 CROCCP1 DNAJC8P1 SUCLA2P3 RP4-570O12.2 AC005534.6 ATP5MC1P6 RCC2P4 RP11-351I24.3 MTND3P19 TBCAP1 RP11-385M4.2 AC007238.1 HMGN2P22 SDC4P
UBA52P6 RP11-680L20.1 MTCYBP7 MTRNR2L3 TLK1P1 DAZAP2P1 UBE2NL MRPL2P1 CHCHD4P4 ABCF2P1 RPS20P35 RP4-580O19.2 PHB1P21 CTC-471J1.10 SLC25A5P8 NF1P12 RP13-313G19.2 CTD-2501O3.2 HNRNPCP10 RPL34P27 HPRT1P2 RP11-307I14.2 RP11-409C19.2 MTRNR2L13 SLC31A1P1
RP11-204K16.1 RP11-325O24.2 ZKSCAN7P1 RP3-514P16.1 RP11-963H1.1 BET1P1 RAD23BP2 RP11-666O2.5 H4C12 PTGES3P1 SDAD1P2 HS6ST1P1 RPL21P6 AC111200.7 RP11-252I13.1 RPLP1P11 TARDBPP1 RP11-126D17.1 RNFT1P3 RP11-467N20.7 TIMCCP1 CCT5P1 ATP5MC1P7 RPL7AP56 HSPA1L
ARL6IP1P1 UBBP1 RP11-804H8.5 RP11-536C10.11 MTND5P29 AC068137.13 MTCYBP19 EIF4BP6 RP11-185N2.1 RPL23AP57 RPL7AP66 NPM1P49 RPL30P14 PKMP2 GGTLC2 NAP1L1P2 SNAP23P1 HSPE1P9 RP11-815I9.5 RPL5P29 RP11-643G16.3 RP3-467N11.2 RP6-29D12.3 KRT8P10 RP1-136J15.5
POTEKP TUBB8P6 RP11-51O6.1 MTND1P26 RP11-672L10.5 MTCYBP5 RPSAP25 RP11-166J22.1 RPS7P11 RP11-293D9.2 EIF1P7 MTND5P12 R3HDM2P2 RANP4 PPATP1 RP1-319M7.2 RPL17P51 RP11-282M16.1 COX6CP11 RP11-295H24.3 RP4-673D20.6 RP11-7D5.2 RP11-229A12.2 AC092573.2 API5P1
RP11-215P8.1 RP4-800M22.1 AC009502.1 RPL17P20 RP11-542E6.3 GOT2P2 YWHAQP7 RP3-406A7.3 PNKDP1 RPS7P6 TUBB8P9 BTBD10P1 PKMP4 AC079112.1 SEPTIN7P7 CTB-158E9.2 ATP5F1BP1 CTBP2P7 TECRP2 COX6CP16 EIF3EP1 AC125238.2 BTF3P9 CCT5P2 NPM1P8
RPL29P24 ACTG1P17 RP11-618P17.4 RP11-30M20.1 MTCYBP10 UBE2Q2P10 PEBP1P2 EIF3LP2 RP4-775C13.1 ELL2P1 EEF1DP5 HSP90AB3P NPM1P43 AC006445.6 ALDOAP1 LETM1P2 NUCKS1P1 AC016734.2 PPIAP24 PTBP1P RP11-514O12.4 THUMPD3P1 RPL36AP21 CTA-440B3.1 RPS23P7
CCT4P1 RP4-654C18.1 COX6CP10 DNAJB1P1 RP6-204F4.2 RPS17P2 CHCHD3P3 UBBP4 CTB-52I2.4 RP11-389O22.4 RP3-507I15.1 RPL10P1 AC009413.2 CTD-2538A21.1 MTATP6P11 AC097523.3 MTND5P10 RP11-325P15.2 COX5BP1 EIF4A1P10 AC114755.4 CHCHD3P1 RP11-164H5.1 CSNK1A1L EEF1B2P6
BTBD6P1 PSMC1P8 PHOX2A RP11-480I12.2 WWP1P1 RP11-342M1.7 MTCO1P25 RP11-44N17.1 RPSAP11 AC010095.6 AC017079.3 CTB-85P21.1 RP1-182O16.1 HMGB3P6 HMGB1P30 RNF5P1 RP1-146I3.1 MAPRE1P1 RP11-524L6.2 RP11-490K7.1 RP1-241P17.4 RP11-585F1.8 HMGB1P17 PAICSP2 RPS16P9
FTH1P1 RPL7P5 BTF3L4P3 RP11-1109M24.14 SLC25A5P5 RP11-347C18.1 POLR2MP1 CTD-2200P10.1 RP11-286H14.4 RP11-379K17.5 AC108039.1 RP11-829H16.2 BRWD1P1 RP11-161H23.10 RP11-481K9.4 FRG1 RP11-746M1.8 RP11-32B5.1 BX842568.2 CTD-2061E19.1 RPS4XP3 AC005795.1 GAPDHP37 RP11-396C23.3 CAP1P2

Transcription factor: ZNF648 (zinc finger protein 648)
